# hereditary hemorrhagic telangiectasia

Organism: Mus musculus
Source: Rat Genome Database disease ontology annotations
Evidence codes: IAGP association of genotype and phenotype; IMP mutant phenotype; ISO sequence orthology

A vascular disease characterized by the presence of multiple arteriovenous malformations that lack intervening capillaries and result in direct connections between arteries and veins.

Genes annotated directly (7):
- Acvrl1 (activin A receptor, type II-like 1): IAGP from MouseDO; ISO from ClinVar PMID:12114496; ISO PMID:15024723; 2 more
- Ciao3 (cytosolic iron-sulfur assembly component 3): ISO from ClinVar
- Eng (endoglin): IAGP from MouseDO; IMP PMID:10562296; ISO from ClinVar PMID:10545596; 5 more
- Gdf2 (growth differentiation factor 2): ISO from CTD PMID:26801773
- Kcnt1 (potassium channel, subfamily T, member 1): ISO from ClinVar PMID:25741868
- Smad4 (SMAD family member 4): ISO PMID:16613914
- Tnf (tumor necrosis factor): ISO PMID:16611101

Shown not to apply (1):
- Eng : no association, ISO PMID:10899246

Further genes annotated to more specific terms (2):
- Psen1 (presenilin 1)
- Tgfb1 (transforming growth factor, beta 1)

Identifier: DOID:1270
Synonyms: hereditary hemorrhagic telangiectasia of Rendu, Osler, and Weber; HHT; ORW Disease; Osler's disease; Osler disease; Osler-Rendu disease
Parent terms: is a autosomal dominant disease; is a telangiectasis; is a vascular hemostatic disease; is a Vascular Malformations
Child terms with annotated genes: juvenile polyposis-hereditary hemorrhagic telangiectasia syndrome (1); Hereditary Hemorrhagic Telangiectasia, Type 5 (1); Hereditary Hemorrhagic Telangiectasia, Type 1 (3); Hereditary Hemorrhagic Telangiectasia, Type 2 (2)
